Organism: Homo sapiens
Source: DSigDB
Evidence: kinase inhibitor profiling, Roche panel

Targets (1):
- CDK9 (cyclin dependent kinase 9): Ki 10.0 nM

Compound: BMS-387032
